# host-mediated suppression of viral transcription

Organism: Canis lupus familiaris
Source: Gene Ontology annotations
Aspect: biological process
Evidence codes: IEA electronic annotation; ISS sequence or structural similarity

A process in which a host organism interferes with, inhibits or disrupts viral transcription.

Genes annotated directly (1):
- CCL3 (chemokine (C-C motif) ligand 3): involved in, ISS in interaction with taxon 11676

Genes annotated directly: involved in, IEA (8):
HMOX1, INPP5K, HMOX2, TFAP4, JUN, POU2F3, HDAC1, ZNF639

Identifier: GO:0043922
Synonyms: negative regulation by host of viral transcription; negative regulation of viral transcription by host
Parent terms: is a host-mediated perturbation of viral transcription; is a host-mediated suppression of viral proces
